germ cell migration
Homo sapiens, miEAA, miRPathDB GO Biological process mature

microRNAs (5):
- hsa-miR-181c-5p
- hsa-miR-20a-5p
- hsa-miR-29b-3p
- hsa-miR-548at-5p
- hsa-miR-605-3p
